RMDN1 (Homo sapiens): relations recorded in curated interaction databases

RMDN1 interacts with ANLN (BioGRID) [PMID 33961781]; ATXN3 (BioGRID) [PMID 29111377]; CABCOCO1 (BioGRID) [PMID 33961781]; CD300E (BioGRID) [PMID 33961781]; CDK2 (IntAct/BioGRID) [PMID 26496610]; CENPM (BioGRID) [PMID 33961781]; CHIT1 (IntAct/BioGRID) [PMID 28514442, 33961781]; CYP2E1 (IntAct/BioGRID) [PMID 28514442, 33961781]; DDB1 (BioGRID) [PMID 35271311]; ECHDC1 (BioGRID) [PMID 26344197]; EED (BioGRID) [PMID 24981860]; EXOC6B (BioGRID) [PMID 35831314]; EZH2 (BioGRID) [PMID 24981860]; H2AX (IntAct/BioGRID) [PMID 20000738]; H3C13 (BioGRID) [PMID 24981860]; H3C14 (BioGRID) [PMID 24981860]; H3C15 (BioGRID) [PMID 24981860]; HRAS (IntAct) [PMID 34591642]; HSPA1A (BioGRID) [PMID 32687490]; HSPA1B (BioGRID) [PMID 32687490]; HSPA7 (BioGRID) [PMID 32687490]; HSPA8 (BioGRID) [PMID 32687490]; HTRA4 (IntAct/BioGRID) [PMID 31470122]; IMMP1L (IntAct/BioGRID) [PMID 31617661]; MAD1L1 (BioGRID) [PMID 35831314].
RMDN1 interacts with MICOS10 (BioGRID) [PMID 22114354]; MTF2 (BioGRID) [PMID 24981860]; NIPA2 (BioGRID) [PMID 33961781]; NRAS (IntAct) [PMID 34591642]; NTMT1 (BioGRID) [PMID 35831314]; NTNG1 (BioGRID) [PMID 33961781]; PAQR3 (BioGRID) [PMID 33961781]; PARL (IntAct/BioGRID) [PMID 31617661]; PDLIM5 (BioGRID) [PMID 33961781]; PDS5B (BioGRID) [PMID 35831314]; PWWP3A (BioGRID) [PMID 33961781]; RPA2 (BioGRID) [PMID 35831314]; RPA3 (BioGRID) [PMID 35831314]; S100A6 (BioGRID) [PMID 33961781]; S100P (BioGRID) [PMID 33961781]; SAR1B (BioGRID) [PMID 35271311]; SERBP1 (BioGRID) [PMID 33961781]; SHC1 (BioGRID) [PMID 26344197]; STAU1 (BioGRID) [PMID 35831314]; SUZ12 (IntAct/BioGRID) [PMID 24981860]; SYT6 (BioGRID) [PMID 33961781]; TOP3B (BioGRID) [PMID 33961781]; TRIM67 (BioGRID) [PMID 36215168]; VKORC1 (BioGRID) [PMID 21103663]; WIF1 (BioGRID) [PMID 33961781].
RMDN1 interacts with XPA (BioGRID) [PMID 33961781].